Transcription factor: TRRAP (transformation/transcription domain associated protein)
Organism: Homo sapiens
Source: TFLink, small- and large-scale evidence

Targets (5):
CCND2, MGME1, MITF, TMEM130, TRRAP
